# interleukin-5-mediated signaling pathway

Organism: Sus scrofa
Source: Gene Ontology annotations
Aspect: biological process
Evidence codes: IBA biological aspect of ancestor; IEA electronic annotation

The series of molecular signals initiated by interleukin-5 binding to its receptor on the surface of a cell, and ending with the regulation of a downstream cellular process, e.g. transcription.

Genes annotated directly (5):
- CSF2RB (colony stimulating factor 2 receptor subunit beta): involved in, IBA; IEA
- IL5 (interleukin 5): involved in, IBA; IEA
- IL5RA (interleukin 5 receptor subunit alpha): involved in, IEA
- JAK2 (Janus kinase 2): involved in, IEA
- STAT5A (signal transducer and activator of transcription 5A): involved in, IEA

Identifier: GO:0038043
Synonyms: IL-5-mediated signaling pathway; interleukin-5-mediated signalling pathway
Parent terms: is a cytokine-mediated signaling pathway
